Set: positive regulation of superoxide anion generation
Species: Homo sapiens
Database: Harmonizome dataset GO Biological Process Annotations 2023
Description: Any process that activates or increases the frequency, rate or extent of enzymatic generation of superoxide by a cell. (Gene Ontology, GO_0032930)
Link: http://amigo.geneontology.org/amigo/term/GO_0032930
Set type: biological process
Association: gene-biological process associations from curated gene annotations
Measurement: association by literature curation

Genes (14):
- CD177 (CD177 molecule)
- CLEC7A (C-type lectin domain containing 7A)
- CRP (C-reactive protein)
- F2RL1 (F2R like trypsin receptor 1)
- FPR2 (formyl peptide receptor 2)
- GSTP1 (glutathione S-transferase pi 1)
- ITGAM (integrin subunit alpha M)
- ITGB2 (integrin subunit beta 2)
- MAPT (microtubule associated protein tau)
- PRKCD (protein kinase C delta)
- SOD1 (superoxide dismutase 1)
- SYK (spleen associated tyrosine kinase)
- TGFB1 (transforming growth factor beta 1)
- TYROBP (transmembrane immune signaling adaptor TYROBP)
